Organism: Drosophila melanogaster
Source: FlyEnrichr library GO Biological Process GeneRIF Predicted zscore
Set type: genes predicted for the term from their co-expression with genes already linked to it

Genes (21):
brat spdo S6kII AGO1 fz ed dlp DCP2 jing PlexB CtBP sdk vn PlexA kug InR cno S Wnt5 pon Tollo

Gene list: stem cell division (GO:0017145)
